Organism: Sus scrofa
Source: Gene Ontology annotations
Aspect: molecular function
Evidence codes: IBA biological aspect of ancestor; IEA electronic annotation; ISS sequence or structural similarity

Genes annotated directly (5):
- A0A287AZQ6: enables, IBA
- AK1 (adenylate kinase 1): enables, IEA; ISS
- AK7 (adenylate kinase 7): enables, IBA; IEA
- CMPK1 (cytidine/uridine monophosphate kinase 1): enables, IEA; ISS
- NME2: enables, IEA; ISS; ISS (has input dTDP(3-); has output dTTP(4-)); IBA

Genes annotated directly: enables, IEA (5):
A0A5G2QF48, AK8, NME5, NME7, NME9

Genes annotated directly: enables, IEA; IBA (6):
NME3, AK5, NME1, CMPK2, NME4, NME6

GO term: nucleoside diphosphate kinase activity
Catalysis of the reaction: ATP + nucleoside diphosphate = ADP + nucleoside triphosphate.
Identifier: GO:0004550
Synonyms: nucleoside-diphosphate kinase activity
Parent terms: is a phosphotransferase activity, phosphate group as acceptor; is a nucleobase-containing compound kinase activity
